# primary ciliary dyskinesia 17

Organism: Rattus norvegicus
Source: Alliance of Genome Resources disease annotations
Evidence codes: IEA electronic annotation

A primary ciliary dyskinesia that is characterized by autosomal recessive inheritance with inner and outer dynein arm defect, early infantile onset of respiratory distress, and variable occurence of laterality defects and has material basis in homozygous mutation in the CCDC103 gene on chromosome 17q21.

Associated genes (1):
- Dnaaf19 (dynein axonemal assembly factor 19): implicated via orthology, IEA based on DNAAF19 (Hsa)

Identifier: DOID:0110621
Synonyms: CILD17; primary ciliary dyskinesia 17, with or without situs inversus
Parent terms: is a primary ciliary dyskinesia
